cfa-miR-33a
Canis lupus familiaris, miRDB v6.0

Method: targets predicted by MirTarget, scored from 50 to 100; a score above 80 is most likely real

Predicted targets, score 80 to 90 (46):
ATP11C MAPK8 CPEB2 CD226 AFG2A TTC23L PRSS12 ZFP36L1 RSPRY1 ITGBL1 LUC7L3 AKAP12 EBF1 GRM8 SLC25A25 CDKL1 CCNY SLC26A7 APPBP2 SIRT6 AHCYL1 SPCS1 FGF12 APOL6 PHACTR2
NUFIP2 POLR3G CRYZ TSC22D2 SLC39A8 IFGGB1 ZNF516 NPC1 OTUD7B ING2 INHBC TBC1D15 ARID5B CPT1A AZIN1 SLU7 ZC3H11D SEC24C SLC25A16 TMEM86A ABHD2

Predicted targets, score 90 to 100 (18):
- ABCA1 (ATP binding cassette subfamily A member 1)
- B3GALT2 (beta-1,3-galactosyltransferase 2)
- CACNA1C (calcium voltage-gated channel subunit alpha1 C)
- CADM2 (cell adhesion molecule 2)
- KCNMA1 (potassium calcium-activated channel subfamily M alpha 1)
- NIPAL4 (NIPA like domain containing 4)
- PDGFRA (platelet derived growth factor receptor alpha)
- PI4K2A (phosphatidylinositol 4-kinase type 2 alpha)
- PIM1 (Pim-1 proto-oncogene, serine/threonine kinase)
- PLAAT1 (phospholipase A and acyltransferase 1)
- RAP2A (RAP2A, member of RAS oncogene family)
- RASEF (RAS and EF-hand domain containing)
- RB1CC1 (RB1 inducible coiled-coil 1)
- RPS6KB1 (ribosomal protein S6 kinase B1)
- SGCB (sarcoglycan beta)
- TTC28 (tetratricopeptide repeat domain 28)
- YWHAH (tyrosine 3-monooxygenase/tryptophan 5-monooxygenase activation protein eta)
- ZNF281 (zinc finger protein 281)

Transcript models since retired from RefSeq, score 80 or more (77):
XM_005615333, XM_014112601, XM_014119177, XM_005636389, XM_851678, XM_014112606, XM_005639377, XM_846412, XM_005628793, XM_845041, XM_014119108, XM_014111065, XM_014112602, XM_014112226, XM_005618027, XM_005620894, XM_014112600, XM_014108544, XM_014108545, XM_005636806, XM_005639235, XM_003434511, XM_005619039, XM_005627034, XM_014108292,
XM_014108301, XM_014118028, XM_005616936, XM_005627039, XM_005615301, XM_005627035, XM_005639378, XM_014109378, XM_014108543, XM_005625920, XM_014111060, XM_014112603, XM_014108542, XM_005622275, XM_014117985, XM_005615822, XM_014108899, XM_014112907, XM_014112608, XM_535503, XM_014121236, XM_014118897, XM_014121374, XM_014118027, XM_848259,
XM_014106251, XM_014116657, XM_005629491, XM_005629490, XM_014118509, XM_014108297, XM_014117435, XM_005638474, XM_014122362, XM_005627842, XM_005627037, XM_854475, XM_005615305, XM_014112605, XM_005641885, XM_014122367, XM_005636388, XM_005615330, XM_014108298, XM_005615303, XM_005639846, XM_005639233, XM_014112604, XM_535673, XM_005635352,
XM_005637973, XM_014108546
